Organism: Homo sapiens
Source: miEAA, miRTarBase mature

microRNAs (86):
hsa-miR-103b, hsa-miR-122-5p, hsa-miR-1248, hsa-miR-128-3p, hsa-miR-129-5p, hsa-miR-1303, hsa-miR-143-5p, hsa-miR-197-3p, hsa-miR-200c-5p, hsa-miR-204-5p, hsa-miR-21-5p, hsa-miR-211-5p, hsa-miR-215-3p, hsa-miR-216a-3p, hsa-miR-216b-3p, hsa-miR-302c-5p, hsa-miR-3135b, hsa-miR-3143, hsa-miR-3145-3p, hsa-miR-3148, hsa-miR-3149, hsa-miR-3529-5p, hsa-miR-3615, hsa-miR-3622b-5p, hsa-miR-3652,
hsa-miR-3664-5p, hsa-miR-3681-3p, hsa-miR-376a-5p, hsa-miR-377-3p, hsa-miR-379-5p, hsa-miR-411-5p, hsa-miR-4282, hsa-miR-4315, hsa-miR-4430, hsa-miR-4446-5p, hsa-miR-4451, hsa-miR-4524a-3p, hsa-miR-4524b-3p, hsa-miR-4640-5p, hsa-miR-4650-3p, hsa-miR-4662a-5p, hsa-miR-4668-5p, hsa-miR-4714-5p, hsa-miR-4726-5p, hsa-miR-4755-5p, hsa-miR-4760-5p, hsa-miR-4790-5p, hsa-miR-4803, hsa-miR-483-5p, hsa-miR-5006-3p,
hsa-miR-500b-3p, hsa-miR-504-3p, hsa-miR-5088-3p, hsa-miR-514a-5p, hsa-miR-520f-5p, hsa-miR-548ae-3p, hsa-miR-548ah-3p, hsa-miR-548aj-3p, hsa-miR-548am-3p, hsa-miR-548aq-3p, hsa-miR-548j-3p, hsa-miR-548x-3p, hsa-miR-550a-3p, hsa-miR-550b-3p, hsa-miR-552-5p, hsa-miR-5582-3p, hsa-miR-5684, hsa-miR-5693, hsa-miR-5698, hsa-miR-623, hsa-miR-6499-3p, hsa-miR-6508-3p, hsa-miR-651-3p, hsa-miR-6724-5p, hsa-miR-6773-3p,
hsa-miR-6773-5p, hsa-miR-6817-3p, hsa-miR-6823-5p, hsa-miR-6832-5p, hsa-miR-6872-3p, hsa-miR-6873-3p, hsa-miR-6879-3p, hsa-miR-7110-3p, hsa-miR-8057, hsa-miR-8061, hsa-miR-924

microRNA set: ZYG11B
